# Chymase-IN-1

Organism: Homo sapiens
Source: Probes & Drugs

Targets (5):
- CMA1 (chymase 1): biochemical pActivity 7.49
- PRSS1 (serine protease 1): biochemical pActivity 4.92
- PRSS3 (serine protease 3): biochemical pActivity 4.92
- PRSS2 (serine protease 2): biochemical pActivity 4.92
- CTSG (cathepsin G): biochemical pActivity 5.02
